RPL6
Homo sapiens, miEAA, NPInter mature

microRNAs (19):
hsa-miR-1197, hsa-miR-1226-3p, hsa-miR-135b-5p, hsa-miR-149-3p, hsa-miR-182-3p, hsa-miR-186-3p, hsa-miR-193b-3p, hsa-miR-199a-5p, hsa-miR-199b-5p, hsa-miR-296-3p, hsa-miR-30d-3p, hsa-miR-3129-5p, hsa-miR-3167, hsa-miR-342-3p, hsa-miR-361-3p, hsa-miR-369-3p, hsa-miR-450a-1-3p, hsa-miR-652-3p, hsa-miR-876-5p
